micrognathia
Mus musculus (genes given as human orthologs), Harmonizome dataset MPO Gene-Phenotype Associations

Developmental hypoplasia of the mandible. (Human Phenotype Ontology, HP_0000347)

Link: http://www.informatics.jax.org/searches/Phat.cgi?id=MP:0002639
Set type: phenotype
Association: gene-phenotype associations from phenotyping studies of knockout mice
Measurement: association by various assays depending on phenotype

Genes (48):
DNAH11, MKS1, CACNA1S, CYP51A1, DHRS3, IFT27, DNAI1, CEP290, CYP26B1, DNAH5, SLC27A4, ATR, NABP2, SOX9, DLX5, PGAP1, SATB2, LRP2, AP2B1, SH3PXD2B, SMARCA4, SUFU, MYH10, SC5D, OTX2,
ROBO1, BAZ1B, TBX1, KAT6A, ITGB1, PTK7, FBLN1, DRC1, TRPS1, PITX1, OTULIN, PRICKLE1, SIX1, PKD1, DYNC2H1, DCTN5, IFT25, LMNA, CCDC39, ZMPSTE24, PRDM16, ZIC5, ATMIN
